Neurodevelopmental Disorder with Hypotonia and Cerebellar Atrophy, with or without Seizures
Homo sapiens, Rat Genome Database disease ontology annotations

Identifier: DOID:9001146
Synonyms: glycosylphosphatidylinositol biosynthesis defect 22; GPIBD22; NEDHCAS
Parent terms: is a cerebellar disease; is a Neurodevelopmental Disorders; is a Muscle Hypotonia; is a Glycosylphosphatidylinositol Deficiency
Evidence codes: IAGP association of genotype and phenotype

Genes annotated directly (1):
- PIGK (phosphatidylinositol glycan anchor biosynthesis class K): IAGP from ClinVar; IAGP from OMIM; IAGP from ClinVar PMID:25741868
